Organism: Homo sapiens
Source: miEAA, miRTarBase mature

microRNAs (104):
hsa-miR-3689b-3p, hsa-miR-1228-3p, hsa-miR-758-5p, hsa-miR-6809-3p, hsa-miR-6799-5p, hsa-miR-23a-3p, hsa-miR-1910-3p, hsa-miR-4712-5p, hsa-miR-3612, hsa-miR-1273h-5p, hsa-miR-6499-3p, hsa-miR-578, hsa-miR-7852-3p, hsa-miR-219a-1-3p, hsa-miR-515-5p, hsa-miR-3194-3p, hsa-miR-4729, hsa-miR-6807-5p, hsa-miR-6516-5p, hsa-miR-455-5p, hsa-miR-455-3p, hsa-miR-216b-3p, hsa-miR-30b-3p, hsa-miR-1827, hsa-miR-4769-3p,
hsa-miR-199a-5p, hsa-miR-650, hsa-miR-1185-5p, hsa-miR-200a-5p, hsa-miR-4689, hsa-miR-3915, hsa-miR-412-3p, hsa-miR-4727-5p, hsa-miR-6754-3p, hsa-miR-3925-3p, hsa-miR-135b-3p, hsa-miR-183-3p, hsa-miR-6779-5p, hsa-miR-143-5p, hsa-miR-6083, hsa-miR-29b-2-5p, hsa-miR-4728-5p, hsa-miR-3944-5p, hsa-miR-7851-3p, hsa-miR-4724-3p, hsa-miR-146b-5p, hsa-miR-218-2-3p, hsa-miR-6500-3p, hsa-miR-3605-5p, hsa-miR-1825,
hsa-miR-6837-3p, hsa-miR-548e-5p, hsa-miR-1304-5p, hsa-miR-6817-5p, hsa-miR-4748, hsa-miR-4302, hsa-miR-1257, hsa-miR-6873-3p, hsa-miR-3668, hsa-miR-6785-5p, hsa-miR-5695, hsa-miR-5681a, hsa-miR-200b-5p, hsa-miR-4768-5p, hsa-miR-766-3p, hsa-miR-6845-3p, hsa-miR-146a-5p, hsa-miR-6780a-5p, hsa-miR-3674, hsa-miR-4257, hsa-miR-6883-5p, hsa-miR-23b-3p, hsa-miR-6833-3p, hsa-miR-6086, hsa-let-7g-3p,
hsa-miR-2467-3p, hsa-miR-584-5p, hsa-miR-1224-5p, hsa-miR-8076, hsa-miR-490-3p, hsa-miR-296-3p, hsa-miR-770-5p, hsa-miR-130a-5p, hsa-miR-3689c, hsa-let-7a-2-3p, hsa-miR-323b-3p, hsa-miR-3192-5p, hsa-miR-3679-5p, hsa-miR-519d-5p, hsa-miR-519e-5p, hsa-miR-23c, hsa-miR-4517, hsa-miR-3689a-3p, hsa-miR-6858-5p, hsa-miR-377-5p, hsa-miR-199b-5p, hsa-miR-7106-5p, hsa-miR-944, hsa-miR-6511a-5p, hsa-miR-124-5p,
hsa-miR-149-3p, hsa-miR-6796-3p, hsa-miR-581, hsa-miR-4464

microRNA set: ZNF117
